Gene set: Induced Pluripotent Stem cell:Undefined
Species: Homo sapiens
Database: Enrichr library CellMarker Augmented 2021
Set type: marker genes of a cell type
Resource: http://biocc.hrbmu.edu.cn/CellMarker/

Genes (36):
- ZIC3 (Zic family zinc finger 3)
- ITGA6 (integrin subunit alpha 6)
- SMAD2 (SMAD family member 2)
- DPPA3 (developmental pluripotency associated 3)
- THAP11 (THAP domain containing 11)
- VSIR (V-set immunoregulatory receptor)
- POU5F1 (POU class 5 homeobox 1)
- TEX19 (testis expressed 19)
- SUZ12 (SUZ12 polycomb repressive complex 2 subunit)
- LIN28A (lin-28 RNA binding posttranscriptional regulator A)
- KLF5 (KLF transcription factor 5)
- STAT3 (signal transducer and activator of transcription 3)
- ACVR2B (activin A receptor type 2B)
- FUT4 (fucosyltransferase 4)
- ZFP42 (ZFP42 zinc finger protein)
- LIN28B (lin-28 RNA binding posttranscriptional regulator B)
- ITGB1 (integrin subunit beta 1)
- TACSTD2 (tumor associated calcium signal transducer 2)
- SMAD3 (SMAD family member 3)
- ABCG2 (ATP binding cassette subfamily G member 2 (JR blood group))
- SOX2 (SRY-box transcription factor 2)
- TBX5 (T-box transcription factor 5)
- UTF1 (undifferentiated embryonic cell transcription factor 1)
- LEFTY2 (left-right determination factor 2)
- MAF (MAF bZIP transcription factor)
- PODXL (podocalyxin like)
- TPBG (trophoblast glycoprotein)
- NANOG (Nanog homeobox)
- TBX3 (T-box transcription factor 3)
- L1TD1 (LINE1 type transposase domain containing 1)
- TRIM71 (tripartite motif containing 71)
- ACVR1B (activin A receptor type 1B)
- TBX2 (T-box transcription factor 2)
- KLF4 (KLF transcription factor 4)
- LEFTY1 (left-right determination factor 1)
- ALPL (alkaline phosphatase, biomineralization associated)
